Organism: Homo sapiens
Source: ChEA3 tissue library, heart
Content: genes co-expressed with the factor in samples of this tissue

Co-expressed genes (300):
IFNAR1, USP12, KLF7, SAMD8, FBXL3, MBNL2, ESYT2, RAB3GAP1, RNF19A, CPNE8, RNF13, XIAP, PDE12, SMC5, SNX1, KLHDC10, TAOK3, TACC1, PTPDC1, PNPLA8, FHIP2A, KDSR, ARID4A, CCDC186, NMD3,
LYSMD3, FCHO2, SPAG9, SECISBP2L, LATS2, IBTK, TAPT1, EPAS1, CCNH, PIK3CA, PDE8A, TMED5, ZFP91, TM2D1, CRK, ARHGEF7, MCL1, YIPF6, MTFR1, SEC22C, LRRFIP1, TBK1, FEM1C, STXBP3, PLSCR1,
RAB33B, DDX59, PURA, LRCH1, CBLB, SYNJ1, USP38, AGFG1, SNX19, FAM120A, DNAJC3, DPP8, RNF11, FOXO1, PALM2AKAP2, SAV1, TMEM192, CD55, ZHX1, SETD7, CA13, STX7, CYLD, MIA3, ZBTB21,
CAPN7, BMAL1, KIF16B, MBTPS1, CDK17, PICALM, TRIM38, MTMR10, ITCH, ARID4B, NSUN4, KCTD18, BICRAL, KMT2E, SUSD6, BAG5, FBXO3, EXOC8, IKZF5, ARL8B, ZC3H7A, PRXL2C, RNF146, ZNF791, KIF3A,
NEK1, EXOC1, PDZD8, TRNT1, STAM2, CHMP3, SPIRE1, RABL3, LEPROT, MMGT1, EIF5, PIGA, GIGYF2, YTHDC2, ZNF224, TEX2, ZMYM6, IPO8, FCHSD2, ZMYM5, ENTPD5, UBL3, MTDH, BCL2L13, TENT2,
KCTD9, AKAP10, RUFY3, SNX9, YME1L1, CNOT6L, ARHGAP21, GINM1, KLHL36, SLAIN2, ZNF394, CEP104, HBP1, RPL32P3, ZNF230, RBL2, SLC49A4, AIDA, ARL15, GGNBP2, ARID5B, FOSL2, IRAK4, ATP9A, ZFP28,
SERINC1, ARNT, ODR4, RAB30, GIT2, PARP14, ATF6, TRAPPC6B, DHFR2, FBXW7, TBCCD1, UBE2D3, IFIH1, ARL14EP, RSPH3, IFNGR1, WWTR1, TNRC6A, RAB22A, TGOLN2, ATG14, RAB5A, BIRC3, PARD3B, CTNNA1,
VAPA, NPHP3, MTMR6, PLEKHG1, PLEKHA3, TEP1, EMP1, ETS2, MDFIC, ABRAXAS2, CWC25, ERGIC2, RAB29, IFIT5, SH3GLB1, NOM1, OTULIN, CRYZL1, CCDC50, NAPG, LMBR1L, ZC3H8, CREBL2, CLIP4, TMBIM4,
GCLC, APOLD1, CNEP1R1, KBTBD2, PSME4, FNDC3B, CCNY, TMEM131, BICD2, KPNA4, SAMD4A, NCK1, PEX13, TRMT10B, ZBTB43, EEA1, MAP3K2, PABIR1, KIF5B, NAA30, UIMC1, FKBP15, SOS1, OTUD4, TLK1,
FBXW2, PCGF5, ASXL2, USP53, PPM1D, USP8, KLC1, POLR2M, JMY, ZFC3H1, ZFAND5, CDV3, GNPDA2, DDX5, ARHGAP17, CLDND1, ARL13B, RNF111, SMARCA2, PARP9, CNOT4, ZBTB7A, C6orf89, RBM18, DDHD2,
SP100, DCUN1D3, GPATCH11, ZMYND11, PRELID3B, STOM, PRKCE, ATP11B, ARMC8, MXI1, UFL1, YWHAG, PJA2, RP11-288H12.3, SLC35F5, COG5, EIF2S1, CLPX, PPP2CB, AKAP11, IPMK, IFI16, BLZF1, VEZF1, DYNLT3,
KLHL20, NEGR1, UBE4A, SLC33A1, PAG1, BKGD, ETF1, GOLGA1, SPIDR, METTL8, NADK2, CLDN12, RASAL2, NFKBIZ, MARCHF5, TBC1D23, DCTN4, ZC3H12C, BMPR2, SCAF11, FAM8A1, JOSD1, PYROXD1, MSANTD4, MTMR12

Transcription factor: ELF1 (E74 like ETS transcription factor 1)
